GO term: linoleic acid binding
Species: Bos taurus
Database: Gene Ontology annotations
Description: Binding to linoleic acid, the 18-carbon unsaturated fatty acid (9Z,12Z)-octadeca-9,12-dienoic acid.
Identifier: GO:0070539
Parent terms: is a long-chain fatty acid binding
Aspect: molecular function
Evidence codes: IEA electronic annotation

Genes annotated directly (1):
- PPARD (peroxisome proliferator activated receptor delta): enables, IEA
